Organism: Homo sapiens
Source: Enrichr library Rummagene transcription factors
Set type: gene sets mined from supplementary tables of open-access papers
Resource: https://rummagene.com/

Genes (10):
- ATF3 (activating transcription factor 3)
- FOS (Fos proto-oncogene, AP-1 transcription factor subunit)
- DUSP14 (dual specificity phosphatase 14)
- JUN (Jun proto-oncogene, AP-1 transcription factor subunit)
- TBC1D25 (TBC1 domain family member 25)
- EGR4 (early growth response 4)
- APOLD1 (apolipoprotein L domain containing 1)
- RACGAP1 (Rac GTPase activating protein 1)
- MSANTD1 (Myb/SANT DNA binding domain containing 1)
- ZBTB11 (zinc finger and BTB domain containing 11)

Gene list: PMC7940623-41467 2021 21725 MOESM11 ESM.xlsx-Extended Data Table 9 regulons-ATF3 ATF3
Study: PMC7940623
